# glutamate synthase activity

Organism: Caenorhabditis elegans
Source: Gene Ontology annotations
Aspect: molecular function
Evidence codes: IEA electronic annotation

Catalysis of the formation of L-glutamine and 2-oxoglutarate from L-glutamate, using NADH, NADPH or ferredoxin as hydrogen acceptors.

Genes annotated directly (1):
- W07E11.1 (glutamate synthase (NADH)): enables, IEA

Identifier: GO:0015930
Parent terms: is a oxidoreductase activity, acting on the CH-NH2 group of donors
Child terms with annotated genes: glutamate synthase (NADH) activity (1)
